Organism: Homo sapiens
Source: Harmonizome dataset COSMIC Cell Line Gene Mutation Profiles
Set type: cell line
Association: gene-cell line associations by mutation of gene in cell line
Measurement: gene mutation by data aggregation

Genes (608):
ATP13A1, ARHGEF5, HCLS1, USP33, TPRN, ANKMY1, AMBP, GSE1, DTX4, NKRF, MGA, RIPOR1, PTPN9, FAM167B, KCNH5, APBB3, CC2D2B, FANK1, DNAH17, TRIM38, RHPN2, ZNF804B, UPF2, SLC28A2, ABCA4,
PDE4D, LRIG2, SLC30A10, TENM1, BPIFB2, CEP44, COL4A4, POMT1, TUB, DPP6, MROH2A, NKTR, AMY1B, RAB11A, H2AC17, PLEKHM3, LRRC37B, OR5M3, DIP2B, PLA2G7, SMURF1, GJB5, NRCAM, FNTA, L3MBTL3,
GPR179, GRM5, DZANK1, RNF207, HAND2, ANO2, HMCN1, ZNF516, ZNF764, ITGAM, OR5F1, SORCS3, AGK, ZNF705G, MYOC, LRRC30, TP63, PCNX2, ACY1, ETV1, KLHL8, CEP57L1, WDR72, ALDH1L1, MIER1,
RAD51, TGIF2, LRBA, SSX6P, FNDC1, GPR183, ADAMTSL2, PKD1L1, UCK2, MGAM, DOCK8, PIGT, PIK3CG, DEPDC1B, GALNT8, ZNF732, COL4A3, SULF1, COL5A2, CLCN7, GANAB, PRL, MYO1F, DGAT1, ZNF550,
NLRX1, SLC16A2, ATF1, CCDC144A, KYAT3, FSTL5, MAP7D3, LIPG, INTS7, CEP295, PKP2, SETBP1, ACOT8, TMEM39B, GIMAP5, ERBB3, MUC19, IGFBPL1, TRO, LPAR3, PPP1R9A, TECR, ZNF594, DNAH10, MAMDC4,
VPS13A, NVL, MAST4, ATRX, NCF2, ADAM2, SPTA1, ITSN2, CALB1, STX4, HLA-DQA1, NHERF4, MYOM1, DMBT1, SLC6A8, SPZ1, CDKN1A, CDC42BPA, SGPP2, PARP14, KLHL17, KLHL14, MAP2K6, SLC4A2, ATP2A1,
IRF6, RGS22, FCGBP, NF1, MAML3, ZNF292, KCNB1, CSMD1, KRTAP26-1, MOB3A, STAG2, SETDB2, LRRC43, PTPRA, OLFML2A, EYA3, MYH14, EML6, OR6Q1, TRPC7, PRICKLE1, ABCA10, DDX11, BUB1B, IDO1,
GINS2, DNAJB7, VGLL2, MLLT1, TAF4, PABIR1, MEPE, TTN, EIF4G3, UGT2A1, PCED1B, TBX20, PODXL, KRTAP10-6, BTBD2, TRRAP, GPR137, NPIPB15, PIGG, KHDC1, PKHD1, ABCA7, PITPNM1, PDZD2, ADGRG4,
TMCO4, ALOX15, ZNF812P, CNTNAP3B, OR13A1, MROH1, DENND4B, IL11RA, LPIN3, ZNF81, ADAMTS5, GLDC, DNAAF3, SAXO1, GAPDH, CMAHP, TMEM145, MON1A, SLC44A3, ZNF737, BTBD6, CLPTM1L, CDC14B, ABCC9, NUP188,
CEACAM5, MC1R, MAP3K19, CHRND, TCP11L2, URB1, IFT80, CEP85L, EFL1, MYBPC2, CLSTN1, CCAR1, ZGPAT, KIR3DL2, MFSD2B, THNSL1, COBLL1, HMX3, HMSD, NETO1, RLN2, STXBP5L, CDCP1, SNAPC2, NDUFB7,
GRIN2C, INF2, NEXMIF, OR10H2, EPB41L3, TMEM200A, PKD2L1, ANKRD28, PIK3CA, GPR50, CYB5R4, ZNF551, ZMPSTE24, HNRNPCL1, RFWD3, TOLLIP, RAD9A, ANKS1B, KIF20A, ZNF189, THEMIS, FGFRL1, ZNF862, PTPMT1, FOXK2,
SEMG1, TREH, CNDP2, ZNF101, VCL, SLIT3, NIBAN3, ZNF662, ST7L, PCDHGA3, ASB4, UPF3A, MUC17, CEL, TRIP4, PGAP6, PRKDC, MRC2, TG, COL4A5, DISP2, GCM2, AMZ1, PRRC2B, PLEKHN1,
ETV7, ARB2A, H3C13, ELP1, UBLCP1, MICAL2, FRY, OR10Z1, USP24, PRPF31, PLA2G4C, NELFA, ESCO1, FREM1, KCNIP1, ZNF33A, PYGM, FMN2, GSG1L, SIGLEC1, KMT2C, BACH2, FAIM2, DSP, ACTL7B,
TUBE1, SLC26A3, MUC4, MYH10, RPS21, ZNF142, MYH2, PPIE, KAT14, HPSE2, ADGRL2, BLTP3A, HIVEP2, MID1, AHRR, CX3CL1, LRP2, VPS18, ZHX3, DNAH8, MLH1, EPHA3, HMGXB3, NPHP1, PCDHA12,
TBC1D8B, DDX42, CMTM1, ABCA13, VN1R2, ANKRD18B, AEBP1, SPRYD7, ZNF526, ACSM5, HAUS6, FRMPD4, PCDHB7, KSR1, AKR1C8, WWP2, MFAP3L, SEL1L2, HRH1, TPTE, SLC25A37, ASRGL1, ACSS2, VCAN, SLC38A10,
SPACA3, NLRP7, SCYL2, TOX3, ORC2, SIPA1, LRP3, ADAMTS8, PIGK, MYCL, DNAH3, FGFR1, MCM3AP, LIPI, RRP9, NXT2, SERINC2, CYP4X1, SENP5, A2ML1, ZNF788P, ALG1, LILRA4, SACS, UBA1,
SAMD11, SERPINB12, SNAP29, RNF103, BDP1, CGNL1, PRSS22, CPB1, SELP, BRPF3, PPP4R1, GOLPH3, RORC, ZNF441, TMEM43, CDH10, TEKT1, C2CD3, PCNX3, KRTAP10-2, ACTRT1, KIF2C, CLCN6, SPEF2, ZNF267,
PTPRT, CACNA1H, ALKBH5, HCAR3, CDC42BPG, MBNL3, SLC4A5, AGTR2, PTPRD, PWWP3B, OR52N1, DISC1, ADGRF3, APOBR, GPR162, AKAP13, MRTFB, EFR3A, SIPA1L1, GBP4, PCNA, LFNG, PRMT6, THSD1, DUOXA2,
ZP4, BIRC6, ALPK2, MAGEB6, BMAL1, NBEAL2, APC2, PCLO, DNAH5, USP20, MLLT3, AP3B1, AHDC1, SLC6A3, TNR, COL7A1, LIG1, DSC2, WDFY4, IL19, ACOXL, SDK1, DDX60, ROR2, ACE,
RANBP17, LAMA5, CDHR2, CYP2A7, SCAMP4, DDX4, RYR2, MTUS1, ACVRL1, CLDN1, DST, FAM120A, KCNJ9, OLFML1, TP53, RPL3L, CYP2E1, ZBTB39, RBM33, PTPRR, EEA1, HERC1, NBPF14, SEPTIN9, DLGAP4,
PCDHGA12, CALHM3, TCF25, SERPINI2, FOXP2, GOT1L1, MYO1E, DNAJC28, PPP3R2, SBF2, WHRN, MYH7, METTL18, DAPK1, BCL7A, SEC16A, SCN2A, OR5K2, CCDC83, PSPC1, NDUFS1, RBFOX1, AEN, SCAPER, ADGRG1,
PCDHB6, MAG, GRAMD4, PIGO, CLEC17A, MYBPHL, IL2RB, HSPG2, COL10A1, CCDC70, KIF18B, SLC16A13, DDX60L, FOXJ2, CMTM8, PTEN, KHDC1L, BOC, DMD, SCAF4, KIF6, ACTL8, FRG2C, CARMIL1, MAGEB17,
FBLN7, TMEM132D, PCNT, HLA-C, OTOG, SFMBT2, THOC2, IL23R, MRPL4, CNTNAP2, ADGRA1, HLTF, AKNAD1, CELSR3, MROH2B, ARHGEF19, TXLNB, OMA1, POU5F1B, LNPEP, FER1L6, ANKRA2, ZNF141, PRPF6, MYO5A,
TIMP1, PRRC2A, MYT1L, COQ8A, RETREG1, TRIP11, CHD9, UBR5, CKAP5, MATR3, PON1, ADAMTS2, ZNF223, CUL7, KIF26B, SHE, MAN2C1, CSMD2, SEMA5B, DSCAML1, CSDE1, C1QBP, ZNF677, SLC75A1, IQCN,
TCP10L, ADGRV1, CRYGS, MRM3, KRT19, CLCN2, SERINC4, SUPT3H

Gene list: YKG-1
A immortal human brain-derived cell line cell that has the characteristics: Human cell line derived from glioblastoma. TKG0453(Deposited from Tohoku Univ.). (Cell Line Ontology, CLO_0050640)
